Organism: Mus musculus
Source: Alliance of Genome Resources curated wild-type expression (part 5 of 5)
Aspect: anatomical structure
Further genes annotated only to more specific terms: 399

Genes expressed here, continued:
- Syt6: (TS22, RNA in situ) PMID:14681479; (TS22, RNA in situ) PMID:17953485
- Rfx7: (TS22, RNA in situ) PMID:14681479
- Nefh: (TS28, RT-PCR)
- Acot4: (TS22, RNA in situ) PMID:14681479; (TS28, knock-in reporter) PMID:24194600
- Prkch: (TS28, RT-PCR)
- Lum: (TS28, knock-in reporter) PMID:24194600
- Mirg: (TS21, RNA in situ) PMID:22033866; (TS23, RNA in situ) PMID:22033866; 5 more
- Fam114a2: (TS22, RNA in situ) PMID:14681479
- Traf4: (TS22, RNA in situ) PMID:14681479
- Wnt10a: (TS28, knock-in reporter) PMID:24194600; (TS22, RNA in situ) PMID:14681479
- Ebf1: (TS22, RNA in situ) PMID:14681479
- Get1: (TS28, knock-in reporter) PMID:24194600
- Ptn: (TS28, RT-PCR)
- Haus6: (TS22, RNA in situ) PMID:14681479
- Trbv14: (TS28, RT-PCR)
- Mlc1: (TS28, knock-in reporter) PMID:24194600
- Gjb4: (TS28, knock-in reporter) PMID:24194600
- Col6a1: (TS21, RNA in situ) PMID:8853993; (TS22, RNA in situ) PMID:14681479
- Lrrn2: (TS23, RNA in situ) PMID:21267068
- Man2b1: (TS22, RNA in situ) PMID:14681479
- Pld3: (TS22, RNA in situ) PMID:14681479
- Ltbr: (TS28, RT-PCR)
- B130002B16Rik: (TS26, RT-PCR) PMID:23515577; (TS27, RT-PCR) PMID:23515577; 3 more
- Ccnb1: (TS28, RT-PCR)
- Adgrd1: (TS28, RT-PCR) PMID:31202927
- Adarb2: (TS22, RNA in situ) PMID:14681479
- Adk: (TS28, RT-PCR); (TS22, RNA in situ) PMID:14681479
- Map3k8: (TS28, knock-in reporter) PMID:24194600
- Lrrc8a (leucine rich repeat containing 8A VRAC subunit A): (TS28, knock-in reporter) PMID:24194600
- Thbd: (TS23, RNA in situ) PMID:21267068; (TS28, knock-in reporter) PMID:24194600
- Mgst3: (TS22, RNA in situ) PMID:14681479
- Stac3: (TS26, RT-PCR) PMID:23626854; (TS28, RT-PCR) PMID:23818578
- Mbnl1: (TS24, RNA in situ) PMID:12915312
- Stc1: (TS23, RNA in situ) PMID:21267068
- Mboat2: (TS22, RNA in situ) PMID:14681479
- Cnot1: (TS22, RNA in situ) PMID:14681479
- Uqcrc1 (ubiquinol-cytochrome c reductase core protein 1): (TS22, RNA in situ) PMID:14681479
- Elf3: (TS28, knock-in reporter) PMID:24194600
- Guk1: (TS22, RNA in situ) PMID:14681479
- Jam3 (junction adhesion molecule 3): (TS23, RNA in situ) PMID:21267068
- Cyp17a1: (TS26, immunohistochemistry) PMID:7588260; (TS24, immunohistochemistry) PMID:7588260
- Tfap2b: (TS21, RNA in situ) PMID:7555706; (TS23, RNA in situ) PMID:7555706
- Pax7: (TS28, knock-in reporter) PMID:24194600; (TS22, RNA in situ) PMID:17953485; 1 more
- Ifngr2 (interferon gamma receptor 2): (TS22, RNA in situ) PMID:12466854; (TS22, RNA in situ) PMID:14681479
- Nr2f6: (TS22, RNA in situ) PMID:14681479
- St3gal5: (TS18, RNA in situ) PMID:11059835; (TS21, RNA in situ) PMID:11059835; 1 more
- Nos1 (nitric oxide synthase 1, neuronal): (TS28, RT-PCR); (TS22, RNA in situ) PMID:14681479
- Tmed10: (TS28, knock-in reporter) PMID:24194600
- Ngfr: (TS22, RNA in situ) PMID:14681479; (TS23, RNA in situ) PMID:21267068
- Lims1 (LIM and senescent cell antigen-like domains 1): (TS23, RNA in situ) PMID:21267068
- Trmt1l (tRNA methyltransferase 1 like): (TS28, RT-PCR) PMID:17198746
- Chst15: (TS22, RNA in situ) PMID:14681479
- Foxn1: (TS28, knock-in reporter) PMID:24194600
- Lama1 (laminin, alpha 1): (TS20, RNA in situ) PMID:8359228
- Cilk1: (TS28, knock-in reporter) PMID:24194600
- Mtmr7: (TS22, RNA in situ) PMID:14681479
- Idh3b: (TS22, RNA in situ) PMID:14681479; (TS22, RNA in situ) PMID:17626619
- Chuk (conserved helix-loop-helix ubiquitous kinase): (TS28, RT-PCR)
- Runx3: (TS26, RT-PCR) PMID:16761282; (TS27, RT-PCR) PMID:16761282; 7 more
- Esrp1 (epithelial splicing regulatory protein 1): (TS20, RNA in situ) PMID:23233200
- Abcg8: (TS28, knock-in reporter) PMID:24194600
- Dpp9: (TS25, RNA in situ) PMID:19581630
- Tspyl2: (TS19, immunohistochemistry) PMID:12619135; (TS20, immunohistochemistry) PMID:12619135
- Zfp423: (TS22, RNA in situ) PMID:14681479; (TS22, RNA in situ) PMID:17953485
- Nav1: (TS23, RNA in situ) PMID:15797708
- Usp28: (TS23, RNA in situ) PMID:21267068
- Zfand5: (TS22, RNA in situ) PMID:14681479
- Ptbp2: (TS22, RNA in situ) PMID:14681479
- Ackr4: (TS28, RT-PCR); (TS28, knock-in reporter)
- Bpifb1: (TS28, knock-in reporter) PMID:24194600; (TS28, northern) PMID:14745963
- Prpf18: (TS28, knock-in reporter) PMID:24194600
- Mcm7: (TS22, RNA in situ) PMID:14681479; (TS28, RT-PCR)
- Foxi1: (TS22, RNA in situ) PMID:14681479
- Nme3: (TS26, RNA in situ) PMID:16082520; (TS23, RNA in situ) PMID:16082520; 1 more
- Nhsl1: (TS28, knock-in reporter) PMID:24194600
- Vegfb: (TS28, RT-PCR); (TS25, RNA in situ) PMID:8602835
- Wnt3a: (TS22, RNA in situ) PMID:14681479; (TS22, RNA in situ) PMID:17953485; 1 more
- Casc3: (TS28, knock-in reporter) PMID:24194600
- Cdh4: (TS22, RNA in situ) PMID:14681479
- Gtf2ird1: (TS26, knock-in reporter) PMID:17239664; (TS28, immunohistochemistry) PMID:12971990; 6 more
- Mme: (TS28, RT-PCR)
- Bnip5: (TS28, knock-in reporter) PMID:24194600
- Sst: (TS28, knock-in reporter) PMID:24194600
- Cidec: (TS28, RT-PCR)
- Krtap11-1: (TS22, RNA in situ) PMID:12466854
- Uqcr10: (TS22, RNA in situ) PMID:14681479
- Man1a2: (TS22, RNA in situ) PMID:14681479
- Sufu (SUFU negative regulator of hedgehog signaling): (TS20, RNA in situ) PMID:11557033; (TS22, RNA in situ) PMID:11557033
- Fzd2: (TS22, RNA in situ) PMID:17953485; (TS22, RNA in situ) PMID:14681479; 1 more
- Dnase1l2: (TS28, knock-in reporter) PMID:24194600
- Pygm: (TS23, RNA in situ) PMID:21267068
- Parva: (TS22, RNA in situ) PMID:14681479
- Vps39: (TS28, knock-in reporter) PMID:24194600
- Trim25: (TS22, RNA in situ) PMID:14681479
- Sox9: (TS28, RT-PCR); (TS22, RNA in situ) PMID:14681479
- Itgb5: (TS28, RT-PCR)
- Calhm2: (TS28, knock-in reporter) PMID:24194600
- Cav3: (TS24, immunohistochemistry) PMID:9662443; (TS23, RNA in situ) PMID:21267068
- Atp6v1h: (TS22, RNA in situ) PMID:14681479
- Slc16a3: (TS28, RT-PCR) PMID:31202927
- Hap1: (TS22, RNA in situ) PMID:14681479
- Mcm3ap: (TS22, RNA in situ) PMID:12466854
- Ccn3: (TS23, RT-PCR) PMID:17904117
- Pvalb: (TS28, RT-PCR)
- Dusp22: (TS22, RNA in situ) PMID:14681479
- Gata1: (TS22, RNA in situ) PMID:14681479
- Csnk2a2: (TS22, RNA in situ) PMID:14681479
- Htra4: (TS28, knock-in reporter) PMID:24194600
- Ncam2: (TS22, RNA in situ) PMID:14681479
- E2f6: (TS22, RNA in situ) PMID:14681479; (TS20, western) PMID:10853823
- Wnt5b: (TS28, RT-PCR); (TS28, knock-in reporter) PMID:24194600
- Fbn2: (TS21, immunohistochemistry) PMID:11470817
- Irs1: (TS28, RT-PCR)
- Tst: (TS28, knock-in reporter) PMID:24194600
- Gdi2: (TS27, RNA in situ) PMID:7543319; (TS22, RNA in situ) PMID:14681479
- Ripply1: (TS27, RT-PCR) PMID:20346937
- Por: (TS22, RNA in situ) PMID:14681479
- Dlx2: (TS22, RNA in situ) PMID:14681479
- Bnc2: (TS24, knock-in reporter) PMID:19706529
- Adamts15: (TS28, knock-in reporter) PMID:24194600
- Elf1: (TS22, RNA in situ) PMID:14681479
- Adam23 (a disintegrin and metallopeptidase domain 23): (TS27, RT-PCR) PMID:24589776; (TS28, RT-PCR) PMID:24589776
- Gpx4: (TS23, RNA in situ) PMID:16458079; (TS26, RNA in situ) PMID:16458079
- Ephb6: (TS22, RNA in situ) PMID:14681479
- Tnnt3: (TS23, RNA in situ) PMID:21267068; (TS28, RT-PCR) PMID:16124007; 5 more
- Gucy1a1: (TS22, RNA in situ) PMID:14681479
- 4930555G01Rik: (TS23, RNA in situ) PMID:21267068
- Cdc42ep2: (TS23, RT-PCR) PMID:17904117
- Notch3: (TS28, knock-in reporter) PMID:24194600; (TS22, RNA in situ) PMID:14681479; 1 more
- Pou3f3: (TS22, RNA in situ) PMID:14681479
- Stat3: (TS28, RT-PCR)
- Eno1 (enolase 1, alpha non-neuron): (TS22, RNA in situ) PMID:14681479; (TS22, RNA in situ) PMID:17626619
- Lox: (TS22, RNA in situ) PMID:14681479
- Pde2a (phosphodiesterase 2A, cGMP-stimulated): (TS22, RNA in situ) PMID:14681479
- Impa1 (inositol (myo)-1(or 4)-monophosphatase 1): (TS22, RNA in situ) PMID:14681479; (TS28, western) PMID:23205734
- Pkia: (TS22, RNA in situ) PMID:14681479; (TS23, RNA in situ) PMID:21267068; 1 more
- L1cam: (TS22, RNA in situ) PMID:14681479; (TS23, RNA in situ) PMID:21267068
- Gtf3c2: (TS22, RNA in situ) PMID:14681479
- Pitx2: (TS28, RT-PCR) PMID:9147650; (TS22, RNA in situ) PMID:14681479
- Drd3: (TS28, RT-PCR)
- Celf3: (TS23, RNA in situ) PMID:21267068
- Hnrnpdl: (TS22, RNA in situ) PMID:14681479
- Map3k12: (TS22, RNA in situ) PMID:14681479
- Lss: (TS22, RNA in situ) PMID:12466854; (TS22, RNA in situ) PMID:14681479
- P2ry1: (TS28, RT-PCR)
- Ampd1: (TS23, RNA in situ) PMID:17904117; (TS23, RT-PCR) PMID:17904117
- Ctnna1 (catenin alpha 1): (TS22, RNA in situ) PMID:14681479; (TS28, immunohistochemistry) PMID:8821035; 1 more
- Rps4x: (TS28, RT-PCR)
- Gcnt1: (TS22, RNA in situ) PMID:14681479
- Dusp10: (TS22, RNA in situ) PMID:14681479; (TS22, RNA in situ) PMID:29445242
- Fads1: (TS28, knock-in reporter) PMID:24194600
- Grk5 (G protein-coupled receptor kinase 5): (TS28, knock-in reporter) PMID:24194600; (TS28, RT-PCR)
- Mpzl1: (TS28, knock-in reporter) PMID:24194600
- Il1r2: (TS28, knock-in reporter) PMID:24194600
- Grb10: (TS22, knock-in reporter) PMID:12829789
- Pamr1: (TS23, RNA in situ) PMID:21267068
- Atp5f1c: (TS22, RNA in situ) PMID:14681479
- Slc1a1: (TS28, RT-PCR)
- Pfkl: (TS22, RNA in situ) PMID:17626619; (TS22, RNA in situ) PMID:14681479
- Sepsecs: (TS22, RNA in situ) PMID:14681479
- Pip5k1c: (TS23, RNA in situ) PMID:21267068
- Eno2: (TS22, RNA in situ) PMID:17626619; (TS28, RT-PCR)
- Sla (src-like adaptor): (TS22, RNA in situ) PMID:14681479; (TS22, RNA in situ) PMID:17953485
- Rabl6: (TS28, knock-in reporter) PMID:24194600
- Epha6: (TS28, knock-in reporter) PMID:24194600; (TS22, RNA in situ) PMID:26941654
- Map2k1: (TS22, RNA in situ) PMID:14681479
- Pla2g4e (phospholipase A2, group IVE): (TS22, RNA in situ) PMID:14681479
- Ptgs1: (TS22, RNA in situ) PMID:14681479
- Grik1: (TS22, RNA in situ) PMID:14681479
- Serpinf1: (TS22, RNA in situ) PMID:14681479
- S1pr2: (TS20, RNA in situ) PMID:18924241
- Coxfa4: (TS22, RNA in situ) PMID:14681479; (TS23, RNA in situ) PMID:21267068
- Atp6v1a: (TS22, RNA in situ) PMID:14681479
- Eps8l3: (TS22, RNA in situ) PMID:14681479
- Gpr37: (TS28, RT-PCR)
- Fth1: (TS28, knock-in reporter) PMID:24194600; (TS22, RNA in situ) PMID:14681479
- Spint2: (TS28, RT-PCR) PMID:20152175
- Stk26 (serine/threonine kinase 26): (TS28, knock-in reporter) PMID:24194600; (TS22, RNA in situ) PMID:14681479
- Ca2: (TS22, RNA in situ) PMID:14681479
- Kitl: (TS22, RNA in situ) PMID:14681479
- Synm: (TS28, knock-in reporter) PMID:24194600
- Zeb2 (zinc finger E-box binding homeobox 2): (TS25, RNA in situ) PMID:15006694; (TS22, RNA in situ) PMID:14681479
- Dgkg: (TS22, RNA in situ) PMID:14681479
- Rgl2: (TS28, RT-PCR)
- Klc1: (TS23, RNA in situ) PMID:21267068
- Syt2 (synaptotagmin II): (TS22, RNA in situ) PMID:14681479
- Foxa1: (TS28, immunohistochemistry) PMID:15567715; (TS22, RNA in situ) PMID:8187630; 5 more
- Nsd2: (TS22, immunohistochemistry) PMID:25677622; (TS20, immunohistochemistry) PMID:25677622; 2 more
- Nudt14: (TS28, knock-in reporter) PMID:24194600
- Csnk2a1: (TS28, RT-PCR); (TS22, RNA in situ) PMID:14681479
- Nkx2-3: (TS20, RNA in situ) PMID:9142493
- Spats2l: (TS23, RNA in situ) PMID:21267068
- Gcat: (TS22, RNA in situ) PMID:14681479
- Auts2: (TS22, RNA in situ) PMID:14681479
- Irf9: (TS28, RT-PCR)
- Polr3h: (TS22, RNA in situ) PMID:14681479
- Nmnat2 (nicotinamide nucleotide adenylyltransferase 2): (TS22, RNA in situ) PMID:14681479
- Calm1: (TS22, RNA in situ) PMID:14681479
- Chst3: (TS28, RT-PCR)
- Paral1: (TS23, RNA in situ) PMID:21267068
- Tmprss2: (TS28, RT-PCR) PMID:20152175
- Adam21 (a disintegrin and metallopeptidase domain 21): (TS28, RT-PCR)
- Cxcl12: (TS28, knock-in reporter) PMID:24194600; (TS23, RNA in situ) PMID:21267068; 2 more
- Ptgdr: (TS28, RT-PCR)
- Ghr: (TS28, RT-PCR)
- Galnt18: (TS22, RNA in situ) PMID:14681479
- Paics: (TS22, RNA in situ) PMID:14681479
- Foxd3: (TS22, RNA in situ) PMID:14681479
- Got1: (TS22, RNA in situ) PMID:14681479
- Atf7ip: (TS22, RNA in situ) PMID:10777215; (TS24, RNA in situ) PMID:10777215
- Wnt7a: (TS22, RNA in situ) PMID:17953485; (TS22, RNA in situ) PMID:14681479
- Plod2 (procollagen lysine, 2-oxoglutarate 5-dioxygenase 2): (TS22, RNA in situ) PMID:14681479; (TS23, RNA in situ) PMID:21267068
- Bdkrb1: (TS28, RT-PCR)
- Kif5b: (TS22, RNA in situ) PMID:14681479
- Wnt6: (TS27, RT-PCR) PMID:17015430; (TS21, RT-PCR) PMID:17015430; 1 more
- Bmi1: (TS28, knock-in reporter) PMID:24194600; (TS22, RNA in situ) PMID:14681479
- Fgf13: (TS21, RT-PCR) PMID:26748348; (TS26, RNA in situ) PMID:10644718; 4 more
- Plcd1: (TS22, RNA in situ) PMID:14681479
- Sumo1: (TS28, knock-in reporter) PMID:24194600
- Brca2: (TS28, RT-PCR)
- Nars1: (TS22, RNA in situ) PMID:14681479
- Chsy1: (TS22, RNA in situ) PMID:14681479
- 1600012H06Rik: (TS23, RNA in situ) PMID:21267068
- Camk4: (TS28, RT-PCR)
- Psd: (TS23, RNA in situ) PMID:21267068
- Prim2: (TS22, RNA in situ) PMID:14681479
- Wnt8a: (TS22, RNA in situ) PMID:14681479
- Sfrp1: (TS22, RNA in situ) PMID:14681479
- Atp2b3: (TS22, RNA in situ) PMID:14681479
- Chat (choline O-acetyltransferase): (TS22, RNA in situ) PMID:14681479
- Slc2a1: (TS28, RT-PCR)
- Fgf16 (fibroblast growth factor 16): (TS22, RT-PCR) PMID:26748348; (TS21, RT-PCR) PMID:26748348; 2 more
- Lgals3bp: (TS28, RT-PCR)
- Coro1b: (TS23, immunohistochemistry) PMID:23562652
- Nfix: (TS22, RNA in situ) PMID:14681479
- Stk25: (TS22, RNA in situ) PMID:14681479
- St8sia1 (ST8 alpha-N-acetyl-neuraminide alpha-2,8-sialyltransferase 1): (TS28, RT-PCR)
- Cct8: (TS22, RNA in situ) PMID:12466854
- Ifnar1 (interferon (alpha and beta) receptor 1): (TS22, RNA in situ) PMID:12466854; (TS28, northern) PMID:12584606
- Cbx4: (TS28, knock-in reporter) PMID:24194600
- Ms4a1: (TS28, RT-PCR)
- Rassf8 (Ras association (RalGDS/AF-6) domain family (N-terminal) member 8): (TS28, knock-in reporter) PMID:24194600
- Tenm1: (TS22, RNA in situ) PMID:14681479
- Hspb8: (TS22, RNA in situ) PMID:14681479
- Nrk: (TS23, RNA in situ) PMID:21267068; (TS22, RNA in situ) PMID:14681479
- Galr1: (TS28, RT-PCR)
- Ccrl2: (TS28, RT-PCR)
- Col1a1: (TS20, RT-PCR) PMID:25978185; (TS22, RT-PCR) PMID:25978185; 4 more
- Cad: (TS22, RNA in situ) PMID:14681479
- Mdh1: (TS22, RNA in situ) PMID:14681479
- St8sia4: (TS20, RNA in situ) PMID:9499389
- Scd2: (TS22, RNA in situ) PMID:14681479; (TS19, RT-PCR) PMID:19998061; 1 more
- Crabp2: (TS20, RNA in situ) PMID:1333403
- Eloc: (TS23, RNA in situ) PMID:21267068
- Golga4: (TS22, RNA in situ) PMID:14681479
- Agl: (TS22, RNA in situ) PMID:14681479
- Itgb1bp2: (TS23, RT-PCR) PMID:17904117
- Ano5: (TS21, RNA in situ) PMID:17418107
- Tac1: (TS22, RNA in situ) PMID:17953485; (TS22, RNA in situ) PMID:14681479
- Pold3: (TS22, RNA in situ) PMID:14681479
- Mir127: (TS27, RT-PCR) PMID:19264764
- Tlr2: (TS28, RT-PCR)
- Chst5: (TS22, RNA in situ) PMID:14681479
- Sdf4: (TS28, RT-PCR)
- Rxrg: (TS22, RNA in situ) PMID:14681479; (TS23, RNA in situ) PMID:21267068
- Ntf3: (TS22, RNA in situ) PMID:14681479
- Med30: (TS22, RT-PCR) PMID:38690566; (TS28, RT-PCR) PMID:38690566; 1 more
- Lhx8: (TS22, RNA in situ) PMID:14681479
- Vip (vasoactive intestinal polypeptide): (TS28, RT-PCR); (TS22, RNA in situ) PMID:14681479
- mt-Nd3: (TS28, RT-PCR)
- Tprg1: (TS28, RT-PCR) PMID:18256694
- Bmp8a: (TS28, RT-PCR)
- Suclg2 (succinate-Coenzyme A ligase, GDP-forming, beta subunit): (TS22, RNA in situ) PMID:14681479; (TS22, RNA in situ) PMID:17626619
- Slit3 (slit guidance ligand 3): (TS22, RNA in situ) PMID:10433822; (TS21, RNA in situ) PMID:10349621; 1 more
- Mir376a: (TS27, RT-PCR) PMID:19264764
- Semg1: (TS28, knock-in reporter) PMID:24194600
- Thra: (TS22, RNA in situ) PMID:14681479
- Tmprss11a (transmembrane protease, serine 11a): (TS28, RT-PCR)
- Ckmt1: (TS22, RNA in situ) PMID:14681479
- Agpat5: (TS22, RNA in situ) PMID:14681479
- Sult2a1 (sulfotransferase family 2A, dehydroepiandrosterone (DHEA)-preferring, member 1): (TS20, RNA in situ) PMID:30452639; (TS22, RNA in situ) PMID:30452639
- Kyat1: (TS22, RNA in situ) PMID:14681479
- Amer3: (TS23, RNA in situ) PMID:20503382
- Gmpr: (TS22, RNA in situ) PMID:14681479
- Trps1: (TS23, RNA in situ) PMID:21267068
- Spata2: (TS28, knock-in reporter) PMID:24194600
- Cox15: (TS28, knock-in reporter) PMID:24194600
- E4f1: (TS26, RT-PCR) PMID:39747033; (TS22, RNA in situ) PMID:14681479
- Rnf11: (TS22, RNA in situ) PMID:14681479
- Ubr4: (TS22, RNA in situ) PMID:14681479
- T: (TS19, RT-PCR) PMID:19998061; (TS20, RT-PCR) PMID:19998061
- Crip1 (cysteine-rich protein 1): (TS28, RT-PCR)
- Gpx6: (TS22, RNA in situ) PMID:14681479
- Ccnl2: (TS22, RNA in situ) PMID:14681479
- Tcf25: (TS22, RNA in situ) PMID:12107429
- Fzd6: (TS22, RNA in situ) PMID:14681479; (TS28, knock-in reporter); 1 more
- Nme1 (NME/NM23 nucleoside diphosphate kinase 1): (TS21, RNA in situ) PMID:16082520; (TS26, RNA in situ) PMID:16082520; 2 more
- Dner (delta/notch-like EGF repeat containing): (TS23, RNA in situ) PMID:21267068
- Ifng (interferon gamma): (TS28, knock-in reporter) PMID:24194600
- En2: (TS28, RT-PCR)
- Efna3: (TS22, RNA in situ) PMID:14681479
- Lrat: (TS28, knock-in reporter) PMID:24194600
- Med28: (TS26, RT-PCR) PMID:38690566; (TS22, RT-PCR) PMID:38690566; 1 more
- S100a10: (TS22, RNA in situ) PMID:14681479
- Lpp: (TS28, knock-in reporter) PMID:24194600
- Xiap: (TS28, RT-PCR)
- Cep97: (TS28, knock-in reporter) PMID:24194600
- Kcnj2: (TS28, RT-PCR)
- Fubp3: (TS22, RNA in situ) PMID:14681479
- Mir133b: (TS23, RNA in situ) PMID:21267068
- Spag5: (TS22, RNA in situ) PMID:14681479
- Gnai2: (TS22, RNA in situ) PMID:14681479
- Spink2: (TS28, knock-in reporter) PMID:24194600
- Ccn1: (TS22, RNA in situ) PMID:14681479
- Ano1 (anoctamin 1, calcium activated chloride channel): (TS22, RNA in situ) PMID:14681479; (TS19, RNA in situ) PMID:19059364
- Tph2: (TS21, RT-PCR) PMID:16989820; (TS27, immunohistochemistry) PMID:16989820
- Ddx5: (TS22, RNA in situ) PMID:14681479
- Cracr2a: (TS28, knock-in reporter) PMID:24194600
- Efnb3: (TS22, RNA in situ) PMID:17953485; (TS22, RNA in situ) PMID:14681479
- Ddx54 (DEAD box helicase 54): (TS28, knock-in reporter) PMID:24194600
- Tcf7: (TS22, RNA in situ) PMID:14681479
- Impdh2: (TS22, RNA in situ) PMID:14681479
- Rad21: (TS22, RNA in situ) PMID:14681479; (TS28, RT-PCR)
- Igsf5: (TS22, RNA in situ) PMID:14681479
- Efs: (TS28, RT-PCR)
- Dhrs3: (TS22, RNA in situ) PMID:14681479
- Mir24-1 (microRNA 24-1): (TS20, RNA in situ) PMID:27471470
- Magel2: (TS22, RNA in situ) PMID:27436578; (TS23, RNA in situ) PMID:21267068; 1 more
- Ano6: (TS21, RNA in situ) PMID:19059364
- Slc22a17: (TS22, RNA in situ) PMID:14681479
- Stk33 (serine/threonine kinase 33): (TS23, immunohistochemistry) PMID:16176263
- Cdk5: (TS28, RT-PCR); (TS22, RNA in situ) PMID:14681479
- Bid: (TS28, RT-PCR)
- Gli1 (GLI-Kruppel family member GLI1): (TS20, RNA in situ) PMID:9769173; (TS20, RNA in situ) PMID:10096602; 2 more
- Plpp6: (TS28, knock-in reporter) PMID:24194600
- Pou2af1: (TS28, knock-in reporter) PMID:24194600
- Lamb1: (TS20, RNA in situ) PMID:8359228
- Pepd: (TS28, RT-PCR)
- Aldh1a2: (TS22, RNA in situ) PMID:14681479
- Gsc2: (TS28, RT-PCR) PMID:9598346
- Scg2: (TS22, RNA in situ) PMID:14681479
- Lancl1: (TS22, RNA in situ) PMID:14681479
- Slx9: (TS22, RNA in situ) PMID:12466854
- Fzd10: (TS28, RT-PCR); (TS22, RNA in situ) PMID:14681479
- Edn1: (TS28, RT-PCR)
- Pcx: (TS22, RNA in situ) PMID:14681479
- Nf2: (TS18, immunohistochemistry) PMID:8930405; (TS22, RNA in situ) PMID:14681479
- Krtap17-1: (TS28, knock-in reporter) PMID:24194600
- Rad54b: (TS22, RNA in situ) PMID:14681479
- Pax6: (TS22, RNA in situ) PMID:17953485
- Scmh1 (Scm polycomb group homolog 1): (TS22, RNA in situ) PMID:10653359
- E2f2: (TS20, western) PMID:10853823
- Ephb3: (TS24, RNA in situ) PMID:7478528; (TS21, RNA in situ) PMID:8947026
- Reln: (TS22, RNA in situ) PMID:14681479
- Ano10: (TS22, RNA in situ) PMID:19059364; (TS21, RNA in situ) PMID:19059364
- Cacna1d: (TS20, RNA in situ) PMID:19959638; (TS22, RNA in situ) PMID:19959638; 1 more
- Rgcc (regulator of cell cycle): (TS28, knock-in reporter) PMID:24194600
- Celf2: (TS22, RNA in situ) PMID:23468433; (TS22, RT-PCR) PMID:27512039
- Atp2b1: (TS28, knock-in reporter) PMID:24194600
- Cntfr: (TS26, RT-PCR) PMID:15683542; (TS24, RT-PCR) PMID:15683542
- Ptger2: (TS28, RT-PCR)
- Homer1: (TS22, immunohistochemistry) PMID:32070057; (TS22, RNA in situ) PMID:14681479; 1 more
- Atf2: (TS28, knock-in reporter) PMID:24194600
- Sstr1 (somatostatin receptor 1): (TS28, knock-in reporter)
- Lpin3: (TS28, knock-in reporter) PMID:24194600
- Elk3: (TS22, RNA in situ) PMID:14681479
- Gm16434: (TS23, RNA in situ) PMID:21267068
- Trac: (TS28, RT-PCR)
- Igfbpl1: (TS22, RNA in situ) PMID:17953485; (TS22, RNA in situ) PMID:14681479
- Igf2os (insulin-like growth factor 2, opposite strand): (TS23, RNA in situ) PMID:21267068
- Map3k2: (TS22, RNA in situ) PMID:14681479
- Gja1: (TS22, RNA in situ) PMID:14681479
- Btg3: (TS22, RNA in situ) PMID:14681479; (TS22, RNA in situ) PMID:12466854
- Ascl2: (TS22, RNA in situ) PMID:14681479
- Fyn: (TS20, immunohistochemistry); (TS22, RNA in situ) PMID:14681479
- Lsamp: (TS22, RNA in situ) PMID:14681479
- Brwd1: (TS22, RNA in situ) PMID:12466854; (TS22, RNA in situ) PMID:14681479
- Kars1: (TS22, RNA in situ) PMID:14681479
- H19: (TS22, RNA in situ) PMID:1811930; (TS26, RT-PCR) PMID:17959172; 1 more
- Lrp6: (TS22, RNA in situ) PMID:14681479
- Trpm2: (TS22, RNA in situ) PMID:12466854
- Rtn2: (TS22, RNA in situ) PMID:14681479
- Inpp5a: (TS22, RNA in situ) PMID:14681479
- Gmps: (TS22, RNA in situ) PMID:14681479
- Mdh2: (TS22, RNA in situ) PMID:14681479; (TS22, RNA in situ) PMID:17626619
- Chst8: (TS28, knock-in reporter) PMID:24194600
- Prelp: (TS28, knock-in reporter) PMID:24194600
- Prune2: (TS22, RNA in situ) PMID:14681479
- Cmklr2: (TS28, RT-PCR) PMID:24589776; (TS27, RT-PCR) PMID:24589776
- Ube2e2: (TS28, knock-in reporter) PMID:24194600
- Gas5: (TS22, RNA in situ) PMID:14681479
- Abcd3 (ATP-binding cassette, sub-family D member 3): (TS22, RNA in situ) PMID:14681479
- Ifit3: (TS22, RNA in situ) PMID:14681479
- Stc2: (TS23, RNA in situ) PMID:21267068
- Kremen1: (TS22, RNA in situ) PMID:14681479
- Fgf9: (TS28, RT-PCR); (TS22, RNA in situ) PMID:14681479; 5 more
- Ywhaz: (TS28, RT-PCR)
- Foxd1: (TS19, RNA in situ) PMID:7815060; (TS19, RNA in situ) PMID:9510020; 2 more
- Aplnr: (TS28, knock-in reporter) PMID:24194600
- Azgp1: (TS28, RT-PCR)
- Scx: (TS20, RNA in situ) PMID:14568104; (TS19, RNA in situ) PMID:14568104
- Ntrk3: (TS25, RNA in situ) PMID:8223273; (TS22, RNA in situ) PMID:14681479
- Orai2: (TS23, RNA in situ) PMID:21267068
- Alox15: (TS22, RNA in situ) PMID:14681479; (TS28, knock-in reporter) PMID:24194600
- Nme2: (TS21, RNA in situ) PMID:16082520; (TS28, knock-in reporter) PMID:24194600; 3 more
- Acsl3: (TS22, RNA in situ) PMID:14681479
- Tchh: (TS27, RT-PCR) PMID:27287879
- Cndp1: (TS22, RNA in situ) PMID:14681479
- Aff3 (AF4/FMR2 family, member 3): (TS22, RNA in situ) PMID:14681479
- Setd4: (TS22, RNA in situ) PMID:12466854
- Art1: (TS22, RNA in situ) PMID:14681479; (TS28, RT-PCR)
- Calm4 (calmodulin 4): (TS24, immunohistochemistry) PMID:15922673; (TS24, RNA in situ) PMID:12970338
- Tmem106b: (TS28, knock-in reporter) PMID:24194600
- Calm5: (TS24, immunohistochemistry) PMID:15922673
- Psmc3: (TS22, RNA in situ) PMID:14681479
- Vwc2: (TS26, RNA in situ) PMID:17400546; (TS24, RNA in situ) PMID:17400546
- Tnf: (TS28, RT-PCR)
- Echs1: (TS22, RNA in situ) PMID:14681479
- Neurog2: (TS22, RNA in situ) PMID:17953485; (TS22, RNA in situ) PMID:14681479
- Trappc2 (trafficking protein particle complex 2): (TS28, knock-in reporter) PMID:24194600
- Gbp2: (TS22, RNA in situ) PMID:14681479
- Dkk2: (TS22, RNA in situ) PMID:16195809; (TS22, RNA in situ) PMID:14681479
- Kif11: (TS22, RNA in situ) PMID:14681479
- Fas: (TS28, RT-PCR)
- Arid1a: (TS22, RNA in situ) PMID:14681479
- Xk: (TS28, knock-in reporter) PMID:24194600
- Mvk: (TS22, RNA in situ) PMID:14681479
- Tyms: (TS28, knock-in reporter) PMID:24194600; (TS22, RNA in situ) PMID:14681479
- Map3k1 (mitogen-activated protein kinase kinase kinase 1): (TS28, RT-PCR)
- Rhod: (TS28, RT-PCR)
- Chrna2: (TS28, RT-PCR)
- Csrp1: (TS22, RNA in situ) PMID:14681479
- Grm1: (TS28, RT-PCR)
- Plpp3 (phospholipid phosphatase 3): (TS22, RNA in situ) PMID:14681479
- Slc18a3 (solute carrier family 18 (vesicular monoamine), member 3): (TS26, immunohistochemistry) PMID:21219475
- Rusc1: (TS23, RNA in situ) PMID:21267068
- Prkab1: (TS28, knock-in reporter) PMID:24194600
- Etfbkmt: (TS28, knock-in reporter) PMID:24194600
- Tfb2m: (TS28, RT-PCR)
- Penk: (TS28, RT-PCR); (TS28, knock-in reporter) PMID:24194600; 1 more
- Setd5 (SET domain containing 5): (TS22, RNA in situ) PMID:14681479
- Tmem248 (transmembrane protein 248): (TS28, knock-in reporter) PMID:24194600
- Tmprss3: (TS22, RNA in situ) PMID:12466854
- Ppp4r2: (TS28, knock-in reporter) PMID:24194600
- Spry2: (TS20, RNA in situ) PMID:11960706
- Unc119b: (TS28, knock-in reporter) PMID:24194600
- Etfdh: (TS22, RNA in situ) PMID:14681479
- Dnajb9: (TS22, RNA in situ) PMID:14681479
- Atp5po: (TS22, RNA in situ) PMID:12466854
- Atp5mc3: (TS22, RNA in situ) PMID:14681479
- Oprl1: (TS28, RT-PCR); (TS23, RNA in situ) PMID:21267068
- Mir322: (TS22, RT-PCR) PMID:27512039
- Cry2: (TS22, RNA in situ) PMID:14681479
- Srpk1: (TS22, RNA in situ) PMID:14681479
- Pank4: (TS22, RNA in situ) PMID:14681479
- Adcy8: (TS22, RNA in situ) PMID:17953485; (TS22, RNA in situ) PMID:14681479
- Zbtb16: (TS22, RNA in situ) PMID:14681479
- Evi2b (ecotropic viral integration site 2b): (TS28, knock-in reporter) PMID:24194600
- Cul5: (TS28, knock-in reporter) PMID:24194600
- Srpx2: (TS23, RNA in situ) PMID:21267068
- Polr2i: (TS22, RNA in situ) PMID:14681479
- Plpp1: (TS22, RNA in situ) PMID:14681479
- Mapk6: (TS22, RNA in situ) PMID:14681479
- Sgk3: (TS22, RNA in situ) PMID:14681479
- Smad1: (TS22, RNA in situ) PMID:14681479
- Rufy3 (RUN and FYVE domain containing 3): (TS28, knock-in reporter) PMID:24194600
- Gcsam: (TS28, RT-PCR)
- Cd24a: (TS20, RT-PCR) PMID:19998061; (TS19, RT-PCR) PMID:19998061
- Slc25a3: (TS28, knock-in reporter) PMID:24194600; (TS22, RNA in situ) PMID:14681479
- Frat1: (TS27, knock-in reporter) PMID:10534617
- Dctn2: (TS28, knock-in reporter) PMID:24194600
- Elovl6: (TS22, RNA in situ) PMID:14681479
- Fzd7: (TS22, RNA in situ) PMID:14681479
- Mir329: (TS27, RT-PCR) PMID:19264764
- Hmcn1: (TS28, RT-PCR) PMID:23090063
- Klf9: (TS28, knock-in reporter) PMID:24194600
- Cyp7b1: (TS28, RT-PCR)
- Snw1: (TS22, RNA in situ) PMID:14681479
- Smarcd3: (TS21, RNA in situ) PMID:14701856
- Nt5c3: (TS22, RNA in situ) PMID:14681479; (TS24, immunohistochemistry) PMID:11180800
- Cdh19: (TS22, RNA in situ) PMID:14681479
- Acsl5 (acyl-CoA synthetase long-chain family member 5): (TS28, knock-in reporter) PMID:24194600; (TS22, RNA in situ) PMID:14681479
- Dst: (TS22, RNA in situ) PMID:11514586
- Ahsg: (TS28, knock-in reporter) PMID:24194600
- Lhx6: (TS22, RNA in situ) PMID:14681479; (TS28, knock-in reporter) PMID:24194600
- Ada: (TS28, RT-PCR)
- Slc9a6: (TS28, RT-PCR)
- Prune1 (prune exopolyphosphatase): (TS28, knock-in reporter) PMID:24194600

Structure: tongue
Identifier: EMAPA:17185
Parent terms: part of pharynx; part of gustatory system
Child terms with annotated genes: lingual swelling (12); occipital myotome (6); tongue epithelium (295); tongue mesenchyme (116); tongue muscle (453); intermolar eminence (13); median fibrous septum (1); frenulum (12); tongue papillae (90); taste bud (24); tongue vascular element (3); tongue papillary placode (11); tongue anterior part (9)
